# type I pneumocyte differentiation

Organism: Canis lupus familiaris
Source: Gene Ontology annotations
Aspect: biological process
Evidence codes: IEA electronic annotation

The process in which a relatively unspecialized cell acquires specialized features of a type I pneumocyte. A type I pneumocyte is a flattened cell with greatly attenuated cytoplasm and a paucity of organelles.

Genes annotated directly (1):
- NFIB (nuclear factor I B): involved in, IEA

Identifier: GO:0060509
Synonyms: membranous pneumocyte differentiation
Parent terms: is a lung epithelial cell differentiation
